# Bryant-Li-Bhoj neurodevelopmental syndrome

Organism: Drosophila melanogaster
Source: Alliance of Genome Resources disease annotations
Evidence codes: IEA electronic annotation

An autosomal dominant intellectual developmental disorder that is characterized by developmental delay / intellectual disability (typically in the severe range) and nonspecific craniofacial abnormalities.

Associated genes (25):
- His3:CG33815 (histone H3): implicated via orthology, IEA based on HHT1 (Sce), HHT2 (Sce)
- His3:CG33812 (histone H3): implicated via orthology, IEA based on HHT1 (Sce), HHT2 (Sce)
- His3:CG33842 (histone H3): implicated via orthology, IEA based on HHT1 (Sce), HHT2 (Sce)
- His3:CG33845 (histone H3): implicated via orthology, IEA based on HHT1 (Sce), HHT2 (Sce)
- His3:CG33803 (histone H3): implicated via orthology, IEA based on HHT1 (Sce), HHT2 (Sce)
- His3:CG33836 (histone H3): implicated via orthology, IEA based on HHT1 (Sce), HHT2 (Sce)
- His3:CG33830 (histone H3): implicated via orthology, IEA based on HHT1 (Sce), HHT2 (Sce)
- His3:CG33839 (histone H3): implicated via orthology, IEA based on HHT1 (Sce), HHT2 (Sce)
- His3:CG33848 (histone H3): implicated via orthology, IEA based on HHT1 (Sce), HHT2 (Sce)
- His3:CG33851 (histone H3): implicated via orthology, IEA based on HHT1 (Sce), HHT2 (Sce)
- His3:CG33860 (histone H3): implicated via orthology, IEA based on HHT1 (Sce), HHT2 (Sce)
- His3:CG33806 (histone H3): implicated via orthology, IEA based on HHT1 (Sce), HHT2 (Sce)
- His3:CG33824 (histone H3): implicated via orthology, IEA based on HHT1 (Sce), HHT2 (Sce)
- His3:CG33827 (histone H3): implicated via orthology, IEA based on HHT1 (Sce), HHT2 (Sce)
- His3:CG33809 (histone H3): implicated via orthology, IEA based on HHT1 (Sce), HHT2 (Sce)
- His3:CG33833 (histone H3): implicated via orthology, IEA based on HHT1 (Sce), HHT2 (Sce)
- His3:CG33854 (histone H3): implicated via orthology, IEA based on HHT1 (Sce), HHT2 (Sce)
- His3:CG33863 (histone H3): implicated via orthology, IEA based on HHT1 (Sce), HHT2 (Sce)
- His3:CG31613 (histone H3): implicated via orthology, IEA based on HHT1 (Sce), HHT2 (Sce)
- His3.3B (Histone H3.3B): implicated via orthology, IEA based on HHT1 (Sce), HHT2 (Sce)
- His3:CG33857 (histone H3): implicated via orthology, IEA based on HHT1 (Sce), HHT2 (Sce)
- His3.3A (Histone H3.3A): implicated via orthology, IEA based on HHT1 (Sce), HHT2 (Sce)
- His3:CG33818 (histone H3): implicated via orthology, IEA based on HHT1 (Sce), HHT2 (Sce)
- His3:CG33821 (histone H3): implicated via orthology, IEA based on HHT1 (Sce), HHT2 (Sce)
- His3:CG33866 (histone H3): implicated via orthology, IEA based on HHT1 (Sce), HHT2 (Sce)

Identifier: DOID:0051010
Parent terms: is a autosomal dominant intellectual developmental disorder
Child terms with annotated genes: Bryant-Li-Bhoj neurodevelopmental syndrome 1 (2); Bryant-Li-Bhoj neurodevelopmental syndrome 2 (2)
